pr-dub complex
Homo sapiens, Harmonizome dataset COMPARTMENTS Text-mining Protein Localization Evidence Scores

A multimeric protein complex that removes monoubiquitin from histone H2A. In Drosophila and mammals, the core of the complex is composed of Calypso/BAP1 and Asx/ASXL1, respectively. (Gene Ontology, GO_0035517)

Set type: cellular component
Association: protein-cellular component associations from automated text-mining of biomedical literature
Measurement: association by text-mining

Genes (28):
FOXK2, MBD6, USP37, NFRKB, L3MBTL2, BAP1, PRC1, ADRM1, ASXL1, H2AC14, H2AC12, H2AC17, H2AC7, H2AJ, H2AC11, MACROH2A2, H2AC4, H2AC8, H2AZ2, H2AB1, H2AB2, MACROH2A1, SIN3A, SUMO3, SUMO2,
H2AC20, H2AC19, H2AC18
